# decreased IgA level

Organism: Rattus norvegicus
Source: Rat Genome Database, Mammalian Phenotype annotations

less than normal immunoglobulin class A level

Genes whose perturbation gives this phenotype (1):
- Ighm: PMID:21038471

Identifier: MP:0001807
Synonyms: reduced IgA level
Parent terms: is a decreased immunoglobulin level; is a abnormal IgA level
